# Hemophilia B

Organism: Homo sapiens
Source: Enrichr library Jensen DISEASES
Set type: genes associated with a disease
Resource: http://diseases.jensenlab.org/

Genes (11):
DBP F10 F11 F2 F7 F8 F9 GFM1 LINC00632 SERPINC1 VWF
